GO term: complement component C4b binding
Species: Bos taurus
Database: Gene Ontology annotations
Description: Binding to a C4b product of the classical complement cascade.
Identifier: GO:0001855
Parent terms: is a opsonin binding; is a complement binding
Aspect: molecular function
Evidence codes: IEA electronic annotation

Genes annotated directly (1):
- MASP2 (MBL associated serine protease 2): enables, IEA
